# retinitis pigmentosa 86

Organism: Danio rerio
Source: Alliance of Genome Resources disease annotations
Evidence codes: IEA electronic annotation

A retinitis pigmentosa characterized by night blindness followed by progressive narrowing of visual fields and decline in visual acuity that has material basis in mutation in the KIAA1549 gene on chromosome 7q34.

Associated genes (2):
- si:ch211-1e14.1 (si:ch211-1e14.1): implicated via orthology, IEA based on KIAA1549 (Hsa)
- si:dkeyp-27e10.3 (si:dkeyp-27e10.3): implicated via orthology, IEA based on KIAA1549 (Hsa)

Identifier: DOID:0112143
Synonyms: RP86
Parent terms: is a autosomal genetic disease; is a retinitis pigmentosa
